# pseudopodium membrane

Organism: Xenopus laevis
Source: Gene Ontology annotations
Aspect: cellular component
Evidence codes: IEA electronic annotation

The portion of the plasma membrane surrounding a pseudopodium.

Genes annotated directly (2):
- rab25.L (RAB25, member RAS oncogene family L homeolog): located in, IEA
- rab25.S (RAB25, member RAS oncogene family S homeolog): located in, IEA

Identifier: GO:0031260
Parent terms: is a cell projection membrane; part of pseudopodium
